Organism: Homo sapiens
Source: ChIP-Atlas target genes
Method: ChIP-seq peaks within 1 kb of the transcription start site, averaged over public experiments; at most 1,000 genes are listed

Genes ranked by mean peak score (41):
WDR74, ADARB1, DNAJB4, SIRT4, DDAH2, GAGE2C, GAGE2B, GAGE2A, C12orf57, NUP214, SCAMP3, B3GALT4, SUMF2, MRPL40, HIRA, USP17L5, USP17L30, USP17L29, USP17L28, USP17L27, USP17L26, USP17L25, USP17L24, POLDIP3, TTI2,
DVL2, VPS28, PPIL2, THOC3, CSKMT, C11orf98, RAD23A, TOP3B, CUL7, SNAP29, PI4KA, MSH4, LZTR1, ZNF74, TSPOAP1, DNAJC9

Factor: ZNF77 (zinc finger protein 77)
